Organism: Sus scrofa
Source: Gene Ontology annotations
Aspect: cellular component
Evidence codes: IEA electronic annotation

Genes annotated directly (2):
- EMILIN1 (elastin microfibril interfacer 1): part of, IEA
- ITGB1: part of, IEA

GO term: integrin alpha4-beta1 complex
An integrin complex that comprises one alpha4 subunit and one beta1 subunit.
Identifier: GO:0034668
Synonyms: alpha4-beta1 integrin complex; VLA-4 complex
Parent terms: is a integrin complex
